Intravenous Substance Abuse
Rattus norvegicus, Rat Genome Database disease ontology annotations

Abuse, overuse, or misuse of a substance by its injection into a vein.

Identifier: DOID:9008753
Synonyms: Intravenous Drug Abuse; intravenous drug use disorder; Parenteral Drug Abuse
Parent terms: is a substance abuse
Evidence codes: ISO sequence orthology

Genes annotated directly (1):
- Cnr1 (cannabinoid receptor 1): ISO PMID:9106242
